Organism: Dictyostelium discoideum
Source: Gene Ontology annotations
Aspect: molecular function
Evidence codes: IEA electronic annotation; ISS sequence or structural similarity

Genes annotated directly (1):
- impa1 (inositol monophosphatase): enables, IEA; ISS

GO term: inositol monophosphate phosphatase activity
Catalysis of the reaction: myo-inositol phosphate + H2O = myo-inositol + phosphate.
Identifier: GO:0052834
Parent terms: is a inositol phosphate phosphatase activity
Child terms with annotated genes: inositol monophosphate 1-phosphatase activity (1)
